Disease: trachoma
Species: Xenopus tropicalis
Database: Alliance of Genome Resources disease annotations
Description: A commensal bacterial infectious disease that results in infection located in eye, has material basis in Chlamydia trachomatis (A, B, Ba and C serovars), which is transmitted by contact with eye discharge from the infected person and transmitted by congenital method. The infection causes eyelid to turn inward which makes eyelashes to scratch the cornea.
Identifier: DOID:11265
Synonyms: active stage trachoma; Egyptian ophthalmia; trachoma dubium; trachomas
Parent terms: is a commensal bacterial infectious disease; is a corneal disease; is a chlamydia; is a bacterial conjunctivitis
Evidence codes: IEA electronic annotation

Associated genes (9):
- col1a1 (collagen, type I, alpha 1): marker via orthology, IEA based on COL1A1 (Hsa)
- il10 (interleukin 10): marker via orthology, IEA based on IL10 (Hsa) | implicated via orthology, IEA based on IL10 (Hsa)
- cxcl8b.2 (C-X-C motif chemokine ligand 8b gene 2): implicated via orthology, IEA based on CXCL8 (Hsa)
- tnf (tumor necrosis factor): implicated via orthology, IEA based on TNF (Hsa)
- mhc1-uaa (major histocompatibility complex, class I, UA alpha chain): implicated via orthology, IEA based on HLA-B (Hsa)
- cxcl8a (C-X-C motif chemokine ligand 8a gene 1): implicated via orthology, IEA based on CXCL8 (Hsa)
- mhc1-uca (major histocompatibility complex, class 1, UC alpha chain): implicated via orthology, IEA based on HLA-B (Hsa)
- cxcl8a.2 (C-X-C motif chemokine ligand 8a gene 2): implicated via orthology, IEA based on CXCL8 (Hsa)
- cxcl2 (C-X-C motif chemokine ligand 2): implicated via orthology, IEA based on CXCL8 (Hsa)
